# nuclear migration

Organism: Candida albicans SC5314
Source: Gene Ontology annotations
Aspect: biological process
Evidence codes: IBA biological aspect of ancestor; IMP mutant phenotype

The directed movement of the nucleus to a specific location within a cell.

Genes annotated directly (5):
- RSR1 (Ras family GTPase): acts upstream of or within, IMP PMID:33051364
- CDC11 (septin): acts upstream of or within, IMP PMID:16002645
- MYO2 (myosin 2): acts upstream of or within, IMP PMID:12583918
- DYN1 (dynein heavy chain): acts upstream of or within, IMP PMID:15590831 | involved in, IBA
- CDC10 (septin): acts upstream of or within, IMP PMID:16002645

Further genes annotated to more specific terms (9):
TUB2, MYO1, VPS34, CAALFM_C111250WA, NIP100, TUB1, KAR3, KAR9, SPC97

Identifier: GO:0007097
Synonyms: establishment of position of nucleus; nuclear movement; nuclear positioning; nucleus migration; nucleus positioning; positioning of nucleus
Parent terms: is a intracellular transport; is a nucleus localization; is a establishment of organelle localization
Child terms with annotated genes: nuclear migration along microtubule (6); nuclear migration by microtubule mediated pushing forces (3)
